GO term: branch elongation involved in salivary gland morphogenesis
Species: Homo sapiens
Database: Gene Ontology annotations
Description: The differential growth of the salivary branches along their axis, resulting in the growth of a branch.
Identifier: GO:0060667
Parent terms: is a branch elongation of an epithelium; part of branching involved in salivary gland morphogenesis
Aspect: biological process
Evidence codes: ISS sequence or structural similarity

Genes annotated directly (1):
- FGFR2 (fibroblast growth factor receptor 2): involved in, ISS
